Organism: Danio rerio
Source: Gene Ontology annotations
Aspect: molecular function
Evidence codes: IBA biological aspect of ancestor

Genes annotated directly: enables, IBA (4):
cyp27a2, cyp27a1.1, cyp27a3, cyp27a1.4

GO term: cholesterol 26-hydroxylase activity
Catalysis of the reaction: cholesterol + H+ NADPH + O2 = 26-hydroxycholesterol + H2O + NADP+.
Identifier: GO:0031073
Parent terms: is a steroid hydroxylase activity; is a oxidoreductase activity, acting on paired donors, with incorporation or reduction of molecular oxygen, another compound as one donor, and incorporation of one atom of oxygen
